Organism: Danio rerio
Source: Gene Ontology annotations
Aspect: biological process
Evidence codes: IBA biological aspect of ancestor; ISS sequence or structural similarity

Genes annotated directly (2):
- borcs5 (BLOC-1 related complex subunit 5): involved in, ISS; IBA
- arhgap21b (Rho GTPase activating protein 21b): involved in, IBA

Further genes annotated to more specific terms (25):
- rhot1a (ras homolog family member T1a)
- rhot2 (ras homolog family member T2)
- kif23 (kinesin family member 23)
- dctn2 (dynactin subunit 2)
- trim46a (tripartite motif containing 46a)
- trim46b (tripartite motif containing 46b)
- vamp7 (vesicle associated membrane protein 7)
- htt (huntingtin)
- trak1a (trafficking protein, kinesin binding 1a)
- si:ch211-235m3.5 (si:ch211-235m3.5)
- spast (spastin)
- stard9 (StAR-related lipid transfer (START) domain containing 9)
- kif5c (kinesin family member 5C)
- ndel1a (nudE neurodevelopment protein 1-like 1a)
- kif5aa (kinesin family member 5A, a)
- mfn2 (mitofusin 2)
- kif1ab (kinesin family member 1Ab)
- bicdl1 (BICD family like cargo adaptor 1)
- ndel1b (nudE neurodevelopment protein 1-like 1b)
- kif16bb (kinesin family member 16Bb)
- kifbp (kinesin family binding protein)
- tmem201 (transmembrane protein 201)
- bicdl2 (BICD family like cargo adaptor 2)
- dtnbp1a (dystrobrevin binding protein 1a)
- psen2 (presenilin 2)

GO term: organelle transport along microtubule
The directed movement of an organelle along a microtubule, mediated by motor proteins. This process begins with the attachment of an organelle to a microtubule, and ends when the organelle reaches its final destination.
Identifier: GO:0072384
Synonyms: microtubule-based organelle localization
Parent terms: is a transport along microtubule; is a establishment of organelle localization
Child terms with annotated genes: nuclear migration along microtubule (2); vesicle transport along microtubule (17); mitochondrion transport along microtubule (8)
